Gene set: 3,7,11,15-tetramethyl-2,4,6,10,14-hexadecapentaenoic acid
Species: Homo sapiens
Database: Harmonizome dataset CTD Gene-Chemical Interactions
Link: http://ctdbase.org/detail.go?type=chem&acc=C034534
Set type: chemical
Association: gene-chemical associations by manual literature curation
Measurement: association by literature curation

Genes (10):
CCND1, CDKN1A, MAPK1, MAPK3, RARB, RB1, RXRA, STAT3, TNF, TP53
